Organism: Mus musculus
Source: miEAA, miRWalk GO mature

microRNAs (1):
- mmu-miR-30a-5p

microRNA set: GO0048143 astrocyte activation
